GO term: cristae formation
Species: Mus musculus
Database: Gene Ontology annotations
Description: The assembly of cristae, the inwards folds of the inner mitochondrial membrane.
Identifier: GO:0042407
Parent terms: is a inner mitochondrial membrane organization
Aspect: biological process
Evidence codes: IBA biological aspect of ancestor; IDA direct assay; IEA electronic annotation; IGI genetic interaction; IMP mutant phenotype; ISO sequence orthology; ISS sequence or structural similarity

Genes annotated directly (13):
- Afg3l1 (AFG3-like AAA ATPase 1): acts upstream of or within, IGI with Oma1 (occurs in fibroblast) PMID:20038678; IGI with Afg3l2 (occurs in fibroblast) PMID:20038678 | involved in, IEA
- Afg3l2 (AFG3-like AAA ATPase 2): acts upstream of or within, IGI with Oma1 (occurs in fibroblast) PMID:20038678; IGI with Afg3l1 (occurs in fibroblast) PMID:20038678 | involved in, IEA
- Apoo (apolipoprotein O): involved in, IEA; ISS; IBA; ISO
- Apool (apolipoprotein O-like): involved in, IEA; IBA
- Chchd6 (coiled-coil-helix-coiled-coil-helix domain containing 6): involved in, ISS; IBA; IEA; ISO
- Dnajc11 (DnaJ heat shock protein family (Hsp40) member C11): involved in, IMP PMID:25111180; IBA; IEA; ISO
- Immt (inner membrane protein, mitochondrial): involved in, IBA; IEA; ISO
- Micos13 (mitochondrial contact site and cristae organizing system subunit 13): involved in, ISS; IBA; IEA; ISO
- Oma1 (OMA1 zinc metallopeptidase): acts upstream of or within, IGI with Afg3l2 (occurs in fibroblast) PMID:20038678; IGI with Afg3l1 (occurs in fibroblast) PMID:20038678
- Opa1 (OPA1, mitochondrial dynamin like GTPase): involved in, IMP PMID:24055366; IDA PMID:25298396; IMP PMID:26039448; IDA PMID:28636943; 4 more
- Samm50 (SAMM50 sorting and assembly machinery component): involved in, ISS; IEA; ISO
- Tafazzin (tafazzin, phospholipid-lysophospholipid transacylase): involved in, ISO
- Uqcc3 (ubiquinol-cytochrome c reductase complex assembly factor 3): involved in, ISS; IEA; ISO

Genes annotated directly: involved in, IEA; ISO (4):
Chchd3, Letm1, Micos10, Slc25a46
